Curated Gene Ontology annotations of one organism
Evidence codes: ISS sequence or structural similarity

cytoplasm (cellular component, GO:0005737)
- CRYAA (Alpha-crystallin A chain): located in, ISS

nucleus (cellular component, GO:0005634)
- CRYAA: located in, ISS

Organism: Galegeeska rufescens
